Set: TG(22:2(13Z,16Z)/22:6(4Z,7Z,10Z,13Z,16Z,19Z)/22:2(13Z,16Z))
Species: Homo sapiens
Database: Harmonizome dataset HMDB Metabolites of Enzymes
Link: http://www.hmdb.ca/metabolites/HMDB54621
Set type: metabolite
Association: protein-metabolite associations by manual literature curation
Measurement: association by literature curation

Genes (34):
- PNLIPRP1 (pancreatic lipase related protein 1)
- CPT2 (carnitine palmitoyltransferase 2)
- PNPLA4 (patatin like domain 4, phospholipase and triacylglycerol lipase)
- CEL (carboxyl ester lipase)
- LIPE (lipase E, hormone sensitive type)
- MOGAT1 (monoacylglycerol O-acyltransferase 1)
- APOA5 (apolipoprotein A5)
- DGAT2 (diacylglycerol O-acyltransferase 2)
- CPT1A (carnitine palmitoyltransferase 1A)
- PNLIP (pancreatic lipase)
- LIPC (lipase C, hepatic type)
- PNPLA3 (patatin like domain 3, 1-acylglycerol-3-phosphate O-acyltransferase)
- MOGAT2 (monoacylglycerol O-acyltransferase 2)
- P4HB (prolyl 4-hydroxylase subunit beta)
- MGLL (monoglyceride lipase)
- PNLIPRP2 (pancreatic lipase related protein 2 (gene/pseudogene))
- APOB (apolipoprotein B)
- SLC27A1 (solute carrier family 27 member 1)
- MOGAT3 (monoacylglycerol O-acyltransferase 3)
- PLB1 (phospholipase B1)
- CD36 (CD36 molecule (CD36 blood group))
- APOE (apolipoprotein E)
- CPT1B (carnitine palmitoyltransferase 1B)
- LIPG (lipase G, endothelial type)
- MTTP (microsomal triglyceride transfer protein)
- CES1 (carboxylesterase 1)
- APOC3 (apolipoprotein C3)
- DGAT1 (diacylglycerol O-acyltransferase 1)
- CETP (cholesteryl ester transfer protein)
- APOA1 (apolipoprotein A1)
- LIPA (lipase A, lysosomal acid type)
- LPL (lipoprotein lipase)
- LIPF (lipase F, gastric type)
- APOA4 (apolipoprotein A4)
